TIGD5
Homo sapiens, miEAA, NPInter mature

microRNAs (17):
- hsa-miR-1324
- hsa-miR-143-3p
- hsa-miR-148a-3p
- hsa-miR-148b-3p
- hsa-miR-152-3p
- hsa-miR-181a-2-3p
- hsa-miR-1825
- hsa-miR-199a-3p
- hsa-miR-199b-3p
- hsa-miR-210-3p
- hsa-miR-298
- hsa-miR-29a-3p
- hsa-miR-29b-2-5p
- hsa-miR-29c-3p
- hsa-miR-3166
- hsa-miR-4252
- hsa-miR-548q
